# SOX4 (SRY-box transcription factor 4)

Organism: Homo sapiens
Source: ChEA3, ARCHS4 co-expression library
Content: the 300 genes whose expression follows the factor's most closely across public RNA-seq samples

Co-expressed genes (300):
SOX11, DCX, STMN1, MLLT11, NREP, NFIB, TUBA1A, BCL11A, NFIA, DPYSL2, FNBP1L, CXADR, TCF4, RUNX1T1, ELAVL4, MAP1B, ZNF286A, MARCHF6, ZC2HC1A, NHSL1, MAP2, ZNF286B, MARCKS, ATAT1, CRMP1,
PTBP2, WNK3, EPHA5, GSTA4, TMSB15A, PFN2, ENAH, CRB1, FAM110B, STMN2, FAM117B, KIAA0408, DLX2, TIA1, TAGLN3, PAK5, TTC3, ACVR2A, RND3, RUFY3, ST8SIA2, HDAC2, JAKMIP2, AUTS2, MYT1L,
POU3F4, ADD2, JPT1, RO60, ETNK1, SLC35F1, ASXL3, CEP170, CBX5, IGDCC4, KIDINS220, NUDT3, MORF4L1, FOXG1, SRSF6, TRIM36, RBFOX2, TMSB15B, ST6GAL2, LRCH2, DLX5, ROBO2, ARRDC3, DAAM1, SRGAP2B,
FZD3, POU3F2, WSB1, SSBP2, TOX3, ZNF738, TCF12, ZFHX4, SUGT1, DYNC1I2, TUBB2B, CSRNP3, KLHL7, GNG2, PGAP1, TBL1XR1, BRD3, ARID2, BTF3L4, GDAP1, TP53BP1, ELAVL2, LRRC49, ELOVL6, SCN3A,
CNTNAP2, DRAXIN, GAD1, LCOR, MAP3K13, MSANTD3-TMEFF1, NOVA1, ADNP, MPPED2, REEP1, DLX1, TUBB3, TMEM169, ZNF292, PBX1, ZNF300, PPP1CB, DPYSL5, NRXN3, SUMO2, PAFAH1B2, MRPL42, SZRD1, PDS5B, NCAM1,
PAFAH1B3, RPAIN, SRP9, SKA2, SRSF3, ZNF532, ZNF737, CCDC112, MN1, GRIA1, NOL4L, PAK3, ZNF195, TRIM2, HUNK, ZNF91, AMER2, TRA2A, PGM2L1, CHD7, SRGAP2C, KDM5B, WDR1, NOVA2, TMEM35A,
ZNF536, CSNK1A1, AKAP9, CCDC88A, RUFY2, TULP4, CDH2, TIAM2, GAP43, HNRNPH1, NNAT, DLX6, MAGI2, SANBR, CDK5R1, ZNF254, ATRX, PDZRN4, CLASP2, SDF4, UBE2V2, MAGED4B, CEP95, SNCAIP, ZNF84,
PCDHB2, BCL11B, INA, GPR137C, NUCB1, DCC, DNAJC18, FXYD6, PTPRO, RSPRY1, ANKRD10, ANXA11, SKIL, GLCCI1, TLN1, NHLH2, TCEAL7, UPF1, RTN1, PIK3R3, ZNF253, CCND2, CASP2, SKIDA1, NEUROD6,
SIAH3, PPP6R1, LSM12, MTF2, KIAA1549, GNG3, LRRC40, RAB5C, EFR3B, RNFT2, ZNF626, CSRP2, XKR4, IP6K2, OAZ1, PTPRD, LRRTM4, CADM1, POU3F3, XPR1, EIF4H, MAPK1IP1L, MORN4, MINK1, RAB1B,
ANKRD46, NBEA, FAM120A, APC, RBM4B, KLF7, HECW1, CD200, PHF21B, ARX, KLHL28, SP9, CXXC4, TRAPPC2, MOGS, GANAB, ARK2C, MAGI1, DNM2, CTNNA2, AEBP2, KLHL23, MYEF2, TMSB10, SYT14,
RAB35, CELF4, SOX5, HNRNPL, SNX27, MAP6, CAPZB, ZNF566, PPP2R5E, ORC4, ATCAY, ZNF891, ISY1-RAB43, NOP9, ABI2, GDAP1L1, BAZ2B, APH1A, ZNF677, MAPK8, CAPNS1, CACUL1, ANXA6, TRIM13, NKAIN1,
LNPK, FLII, FAM171B, NEDD4L, GPRASP3, SUPT6H, PCDHA10, IFT81, BAG4, ROBO1, STMN4, AASDHPPT, SVBP, UBA6, BLTP2, SNRPGP10, U2AF2, SEC61A1, TNRC6B, THSD7A, MYH9, IRGQ, KAT6B, ABCA1, TMEM33
